microRNA set: skin morphogenesis (GO:0043589)
Species: Homo sapiens
Database: miEAA, GO Annotations indirect mature

microRNAs (220):
hsa-let-7g-5p hsa-miR-1-3p hsa-miR-1184 hsa-miR-1207-5p hsa-miR-1233-5p hsa-miR-124-3p hsa-miR-1249-3p hsa-miR-1249-5p hsa-miR-1253 hsa-miR-125b-2-3p hsa-miR-1273h-5p hsa-miR-1275 hsa-miR-129-5p hsa-miR-1295b-5p hsa-miR-1301-3p hsa-miR-133a-3p hsa-miR-1343-5p hsa-miR-140-3p hsa-miR-143-3p hsa-miR-148a-3p hsa-miR-149-3p hsa-miR-155-5p hsa-miR-1587 hsa-miR-15a-5p hsa-miR-15b-5p
hsa-miR-16-5p hsa-miR-1827 hsa-miR-185-5p hsa-miR-18a-5p hsa-miR-190a-3p hsa-miR-1910-3p hsa-miR-1912-3p hsa-miR-193b-3p hsa-miR-195-5p hsa-miR-19a-3p hsa-miR-19b-3p hsa-miR-200b-3p hsa-miR-200c-3p hsa-miR-2278 hsa-miR-2355-5p hsa-miR-2392 hsa-miR-2467-3p hsa-miR-25-3p hsa-miR-26b-5p hsa-miR-28-5p hsa-miR-29a-3p hsa-miR-29b-1-5p hsa-miR-29b-3p hsa-miR-29c-3p hsa-miR-30a-5p
hsa-miR-30b-3p hsa-miR-3122 hsa-miR-3130-5p hsa-miR-3139 hsa-miR-3150b-3p hsa-miR-3184-5p hsa-miR-32-5p hsa-miR-329-3p hsa-miR-331-5p hsa-miR-335-5p hsa-miR-34a-5p hsa-miR-3605-5p hsa-miR-3609 hsa-miR-3612 hsa-miR-3619-3p hsa-miR-362-3p hsa-miR-3620-5p hsa-miR-363-5p hsa-miR-3665 hsa-miR-3679-3p hsa-miR-3689a-3p hsa-miR-3689b-3p hsa-miR-3689c hsa-miR-378a-3p hsa-miR-379-3p
hsa-miR-380-3p hsa-miR-3911 hsa-miR-3913-5p hsa-miR-3914 hsa-miR-3922-5p hsa-miR-3942-3p hsa-miR-3978 hsa-miR-411-3p hsa-miR-412-3p hsa-miR-423-5p hsa-miR-4251 hsa-miR-4257 hsa-miR-4271 hsa-miR-4287 hsa-miR-429 hsa-miR-4306 hsa-miR-4324 hsa-miR-4424 hsa-miR-4427 hsa-miR-4433b-3p hsa-miR-4455 hsa-miR-4457 hsa-miR-4468 hsa-miR-448 hsa-miR-4482-5p
hsa-miR-4492 hsa-miR-4495 hsa-miR-4498 hsa-miR-450a-1-3p hsa-miR-4524a-3p hsa-miR-4525 hsa-miR-4533 hsa-miR-4644 hsa-miR-4653-3p hsa-miR-4656 hsa-miR-4660 hsa-miR-4665-5p hsa-miR-4675 hsa-miR-4678 hsa-miR-4685-3p hsa-miR-4688 hsa-miR-4722-5p hsa-miR-4723-5p hsa-miR-4724-5p hsa-miR-4725-3p hsa-miR-4728-5p hsa-miR-4731-3p hsa-miR-4736 hsa-miR-4741 hsa-miR-4747-5p
hsa-miR-4753-5p hsa-miR-4763-3p hsa-miR-4776-5p hsa-miR-4779 hsa-miR-4781-5p hsa-miR-4784 hsa-miR-4786-3p hsa-miR-4800-5p hsa-miR-4801 hsa-miR-484 hsa-miR-486-3p hsa-miR-5001-5p hsa-miR-5008-5p hsa-miR-5010-5p hsa-miR-5011-5p hsa-miR-503-5p hsa-miR-5047 hsa-miR-5088-3p hsa-miR-5091 hsa-miR-516a-3p hsa-miR-516b-3p hsa-miR-5192 hsa-miR-5196-5p hsa-miR-548ah-5p hsa-miR-5585-3p
hsa-miR-569 hsa-miR-5698 hsa-miR-5699-5p hsa-miR-5739 hsa-miR-586 hsa-miR-6083 hsa-miR-6090 hsa-miR-625-5p hsa-miR-634 hsa-miR-642a-3p hsa-miR-642b-3p hsa-miR-650 hsa-miR-6511a-5p hsa-miR-6513-5p hsa-miR-6515-5p hsa-miR-660-5p hsa-miR-6721-5p hsa-miR-6730-3p hsa-miR-6734-3p hsa-miR-6743-5p hsa-miR-6745 hsa-miR-6747-5p hsa-miR-675-3p hsa-miR-6751-5p hsa-miR-6752-5p
hsa-miR-6756-5p hsa-miR-6758-5p hsa-miR-6766-5p hsa-miR-6770-5p hsa-miR-6778-5p hsa-miR-6779-5p hsa-miR-6780a-5p hsa-miR-6780b-5p hsa-miR-6785-5p hsa-miR-6797-5p hsa-miR-6799-5p hsa-miR-6803-5p hsa-miR-6804-5p hsa-miR-6805-5p hsa-miR-6808-5p hsa-miR-6814-5p hsa-miR-6825-5p hsa-miR-6829-5p hsa-miR-6840-3p hsa-miR-6842-5p hsa-miR-6847-5p hsa-miR-6856-5p hsa-miR-6870-5p hsa-miR-6880-5p hsa-miR-6883-5p
hsa-miR-6887-3p hsa-miR-6893-5p hsa-miR-6894-5p hsa-miR-708-5p hsa-miR-7106-5p hsa-miR-7109-5p hsa-miR-7110-5p hsa-miR-7111-5p hsa-miR-7114-5p hsa-miR-7154-3p hsa-miR-7162-5p hsa-miR-762 hsa-miR-765 hsa-miR-766-5p hsa-miR-7847-3p hsa-miR-874-5p hsa-miR-887-5p hsa-miR-92b-3p hsa-miR-939-5p hsa-miR-940
